# nuclear division (GO:0000280)

Organism: Drosophila melanogaster
Source: FlyEnrichr library GO Biological Process GeneRIF
Set type: genes linked to the term through PubMed papers that mention both

Genes (14):
polo pcm wdb Mlh1 aPKC Pc mei-S332 Cdk7 mira N Mms19 E(z) mbf1 wrd
